Foxh1 (forkhead box H1)
Mus musculus, TransmiR v3, ChIP-seq

Level 1: binding at a predicted promoter (122):
mmu-mir-101c, mmu-mir-106b, mmu-mir-10a, mmu-mir-1195, mmu-mir-12180, mmu-mir-12185, mmu-mir-12186, mmu-mir-12187, mmu-mir-12188, mmu-mir-12191, mmu-mir-12192, mmu-mir-12193, mmu-mir-12194, mmu-mir-12197, mmu-mir-12201, mmu-mir-12202, mmu-mir-12206, mmu-mir-1231, mmu-mir-124-2, mmu-mir-124b, mmu-mir-126a, mmu-mir-1271, mmu-mir-130a, mmu-mir-135b, mmu-mir-138-2,
mmu-mir-146b, mmu-mir-15a, mmu-mir-16-1, mmu-mir-17, mmu-mir-181c, mmu-mir-181d, mmu-mir-187, mmu-mir-1893, mmu-mir-18a, mmu-mir-1901, mmu-mir-1945, mmu-mir-1946b, mmu-mir-1956, mmu-mir-1970b, mmu-mir-1970c, mmu-mir-19a, mmu-mir-19b-1, mmu-mir-203b, mmu-mir-204, mmu-mir-20a, mmu-mir-21a, mmu-mir-25, mmu-mir-3057, mmu-mir-3059, mmu-mir-3063,
mmu-mir-3076, mmu-mir-3083b, mmu-mir-3086, mmu-mir-3089, mmu-mir-3095, mmu-mir-3099, mmu-mir-342, mmu-mir-3473d, mmu-mir-350, mmu-mir-3967, mmu-mir-484, mmu-mir-497b, mmu-mir-5098, mmu-mir-5104b, mmu-mir-5119, mmu-mir-5124a, mmu-mir-5129, mmu-mir-5135, mmu-mir-5136, mmu-mir-5615-1, mmu-mir-5624, mmu-mir-5627, mmu-mir-615, mmu-mir-6347, mmu-mir-6368,
mmu-mir-6369, mmu-mir-6394, mmu-mir-6546, mmu-mir-6769b, mmu-mir-688, mmu-mir-6896, mmu-mir-692-3, mmu-mir-6927, mmu-mir-6929, mmu-mir-6935, mmu-mir-6939, mmu-mir-695, mmu-mir-6957, mmu-mir-6991, mmu-mir-6995, mmu-mir-7002, mmu-mir-7003, mmu-mir-7004, mmu-mir-701, mmu-mir-7012, mmu-mir-702, mmu-mir-7040, mmu-mir-7044, mmu-mir-7048, mmu-mir-7055,
mmu-mir-708, mmu-mir-7085, mmu-mir-7088, mmu-mir-7216, mmu-mir-7229, mmu-mir-7235, mmu-mir-760, mmu-mir-762, mmu-mir-7655, mmu-mir-7658, mmu-mir-7666, mmu-mir-7673, mmu-mir-8109, mmu-mir-8111, mmu-mir-8120, mmu-mir-9-2, mmu-mir-9-3, mmu-mir-92a-1, mmu-mir-93, mmu-mir-9718, mmu-mir-9768, mmu-mir-9b-3

Level 2: binding at a promoter supported by high-throughput data (397):
mmu-let-7a-1, mmu-let-7d, mmu-let-7e, mmu-let-7f-1, mmu-let-7f-2, mmu-let-7i, mmu-mir-101a, mmu-mir-101b, mmu-mir-103-1, mmu-mir-103-2, mmu-mir-1190, mmu-mir-1191a, mmu-mir-1192, mmu-mir-1249, mmu-mir-125a, mmu-mir-128-1, mmu-mir-1291, mmu-mir-1306, mmu-mir-132, mmu-mir-139, mmu-mir-140, mmu-mir-148a, mmu-mir-148b, mmu-mir-149, mmu-mir-151,
mmu-mir-153, mmu-mir-15b, mmu-mir-16-2, mmu-mir-1668, mmu-mir-1839, mmu-mir-1843a, mmu-mir-1843b, mmu-mir-185, mmu-mir-186, mmu-mir-1892, mmu-mir-1894, mmu-mir-1898, mmu-mir-1902, mmu-mir-1907, mmu-mir-191, mmu-mir-1927, mmu-mir-1929, mmu-mir-1930, mmu-mir-1933, mmu-mir-1938, mmu-mir-1942, mmu-mir-1943, mmu-mir-1947, mmu-mir-1950, mmu-mir-1951,
mmu-mir-1957a, mmu-mir-1958, mmu-mir-1960, mmu-mir-1964, mmu-mir-1966, mmu-mir-1967, mmu-mir-1968, mmu-mir-1981, mmu-mir-1982, mmu-mir-1b, mmu-mir-203, mmu-mir-207, mmu-mir-210, mmu-mir-211, mmu-mir-212, mmu-mir-2139, mmu-mir-219b, mmu-mir-22, mmu-mir-23b, mmu-mir-24-1, mmu-mir-26a-2, mmu-mir-26b, mmu-mir-27b, mmu-mir-2861, mmu-mir-28c,
mmu-mir-290a, mmu-mir-291a, mmu-mir-291b, mmu-mir-292a, mmu-mir-293, mmu-mir-294, mmu-mir-295, mmu-mir-29b-2, mmu-mir-29c, mmu-mir-301a, mmu-mir-302a, mmu-mir-302b, mmu-mir-302c, mmu-mir-302d, mmu-mir-3060, mmu-mir-3061, mmu-mir-3062, mmu-mir-3064, mmu-mir-3066, mmu-mir-3067, mmu-mir-3068, mmu-mir-3069, mmu-mir-3075, mmu-mir-3077, mmu-mir-3082,
mmu-mir-3084-1, mmu-mir-3084-2, mmu-mir-3087, mmu-mir-3091, mmu-mir-3092, mmu-mir-3094, mmu-mir-3097, mmu-mir-3098, mmu-mir-30a, mmu-mir-30c-1, mmu-mir-30c-2, mmu-mir-30d, mmu-mir-30e, mmu-mir-31, mmu-mir-3101, mmu-mir-3102, mmu-mir-3103, mmu-mir-3104, mmu-mir-3108, mmu-mir-3109, mmu-mir-3112, mmu-mir-3113, mmu-mir-32, mmu-mir-320, mmu-mir-324,
mmu-mir-33, mmu-mir-330, mmu-mir-331, mmu-mir-339, mmu-mir-340, mmu-mir-343, mmu-mir-345, mmu-mir-346, mmu-mir-3473e, mmu-mir-3473g, mmu-mir-3535, mmu-mir-3569, mmu-mir-3572, mmu-mir-3618, mmu-mir-367, mmu-mir-378a, mmu-mir-3960, mmu-mir-3971, mmu-mir-423, mmu-mir-425, mmu-mir-489, mmu-mir-491, mmu-mir-5100, mmu-mir-5101, mmu-mir-5106,
mmu-mir-5113, mmu-mir-5114, mmu-mir-5116, mmu-mir-5121, mmu-mir-5122, mmu-mir-5123, mmu-mir-5125, mmu-mir-5128, mmu-mir-5130, mmu-mir-5131, mmu-mir-5133, mmu-mir-5134, mmu-mir-546, mmu-mir-5616, mmu-mir-5617, mmu-mir-5618, mmu-mir-5619, mmu-mir-5621, mmu-mir-5622, mmu-mir-5623, mmu-mir-598, mmu-mir-6241, mmu-mir-6335, mmu-mir-6345, mmu-mir-6359,
mmu-mir-6371, mmu-mir-6374, mmu-mir-6387, mmu-mir-6391, mmu-mir-6400, mmu-mir-6402, mmu-mir-6403, mmu-mir-6405, mmu-mir-6418, mmu-mir-6516, mmu-mir-652, mmu-mir-653, mmu-mir-6541, mmu-mir-664, mmu-mir-671, mmu-mir-676, mmu-mir-677, mmu-mir-678, mmu-mir-686, mmu-mir-687, mmu-mir-6897, mmu-mir-6898, mmu-mir-690, mmu-mir-6900, mmu-mir-6901,
mmu-mir-6902, mmu-mir-6903, mmu-mir-6904, mmu-mir-6905, mmu-mir-6907, mmu-mir-6908, mmu-mir-6909, mmu-mir-6910, mmu-mir-6911, mmu-mir-6912, mmu-mir-6913, mmu-mir-6914, mmu-mir-6915, mmu-mir-6916, mmu-mir-6917, mmu-mir-6919, mmu-mir-692-1, mmu-mir-6920, mmu-mir-6921, mmu-mir-6922, mmu-mir-6925, mmu-mir-6926, mmu-mir-6928, mmu-mir-693, mmu-mir-6930,
mmu-mir-6931, mmu-mir-6933, mmu-mir-6936, mmu-mir-6937, mmu-mir-6942, mmu-mir-6943, mmu-mir-6944, mmu-mir-6945, mmu-mir-6946, mmu-mir-6947, mmu-mir-6948, mmu-mir-6950, mmu-mir-6951, mmu-mir-6952, mmu-mir-6954, mmu-mir-6955, mmu-mir-6956, mmu-mir-6958, mmu-mir-6959, mmu-mir-6960, mmu-mir-6962, mmu-mir-6963, mmu-mir-6964, mmu-mir-6965, mmu-mir-6966,
mmu-mir-6967-1, mmu-mir-6967-2, mmu-mir-6968, mmu-mir-697, mmu-mir-6970, mmu-mir-6971, mmu-mir-6973b, mmu-mir-6975, mmu-mir-6976, mmu-mir-6977, mmu-mir-6979, mmu-mir-698, mmu-mir-6984, mmu-mir-6985, mmu-mir-6986, mmu-mir-6987, mmu-mir-6988, mmu-mir-6989, mmu-mir-6990, mmu-mir-6992, mmu-mir-6993, mmu-mir-6994, mmu-mir-6997, mmu-mir-6998, mmu-mir-6999,
mmu-mir-700, mmu-mir-7000, mmu-mir-7001, mmu-mir-7005, mmu-mir-7006, mmu-mir-7008, mmu-mir-7009, mmu-mir-7013, mmu-mir-7015, mmu-mir-7016, mmu-mir-7017, mmu-mir-7019, mmu-mir-7020, mmu-mir-7021, mmu-mir-7022, mmu-mir-7024, mmu-mir-7026, mmu-mir-7027, mmu-mir-7028, mmu-mir-7029, mmu-mir-7030, mmu-mir-7033, mmu-mir-7034, mmu-mir-7036a, mmu-mir-7036b,
mmu-mir-7037, mmu-mir-7038, mmu-mir-704, mmu-mir-7041, mmu-mir-7042, mmu-mir-7046, mmu-mir-7049, mmu-mir-7051, mmu-mir-7052, mmu-mir-7053, mmu-mir-7054, mmu-mir-7059, mmu-mir-706, mmu-mir-7060, mmu-mir-7061, mmu-mir-7063, mmu-mir-7064, mmu-mir-7065, mmu-mir-7067, mmu-mir-7068, mmu-mir-7069, mmu-mir-707, mmu-mir-7070, mmu-mir-7071, mmu-mir-7073,
mmu-mir-7074, mmu-mir-7075, mmu-mir-7077, mmu-mir-7078, mmu-mir-7079, mmu-mir-7081, mmu-mir-7082, mmu-mir-7083, mmu-mir-7084, mmu-mir-7086, mmu-mir-7087, mmu-mir-7089, mmu-mir-709, mmu-mir-7090, mmu-mir-7115, mmu-mir-7116, mmu-mir-7118, mmu-mir-7119, mmu-mir-719, mmu-mir-721, mmu-mir-7212, mmu-mir-7214, mmu-mir-7219, mmu-mir-7224, mmu-mir-7225,
mmu-mir-7227, mmu-mir-7236, mmu-mir-7237, mmu-mir-744, mmu-mir-7578, mmu-mir-761, mmu-mir-7646, mmu-mir-7647, mmu-mir-7648, mmu-mir-7650, mmu-mir-7651, mmu-mir-7652, mmu-mir-7654, mmu-mir-7657, mmu-mir-7661, mmu-mir-7662, mmu-mir-7663, mmu-mir-7665, mmu-mir-7667, mmu-mir-7669, mmu-mir-7670, mmu-mir-7672, mmu-mir-7674, mmu-mir-7675, mmu-mir-7677,
mmu-mir-7682, mmu-mir-7687, mmu-mir-7a-1, mmu-mir-8092, mmu-mir-8093, mmu-mir-8094, mmu-mir-8097, mmu-mir-8098, mmu-mir-8101, mmu-mir-8102, mmu-mir-8104, mmu-mir-8106, mmu-mir-8107, mmu-mir-8108, mmu-mir-8112, mmu-mir-8114, mmu-mir-8118, mmu-mir-872, mmu-mir-877, mmu-mir-9769, mmu-mir-98, mmu-mir-99b
